Set: Adducted thumb and clubfoot syndrome
Species: Homo sapiens
Database: Enrichr library Rare Diseases AutoRIF ARCHS4 Predictions
Set type: genes associated with a disease
Resource: https://amp.pharm.mssm.edu/geneshot/

Genes (200):
ABL1, ACAP3, ACTN1, ADAM33, ADAMTS2, ADAMTSL1, ADD1, ADGRA2, ADGRB2, AFAP1, AKT1, ANKRD52, ANXA6, AP2M1, ARHGEF17, ARHGEF25, ATN1, B4GALT2, BCAR1, BMP1, BTBD2, CAPNS1, CAVIN1, CCDC80, CD151,
CD248, CD81, CDC42BPB, CDC42EP1, CDH11, CENPB, CERCAM, CHPF, CHPF2, CIC, CKAP4, CLIP2, CLMP, CLPTM1, CNOT12, CNTNAP1, COL12A1, COL16A1, COL1A1, COL1A2, COL3A1, COL4A2, COL5A1, COL5A2, COL6A1,
COL6A2, COL6A3, COPZ2, CREB3L1, CRIM1, CRTAP, CSPG4, CTIF, CYB5R3, CYTH3, DAPK3, DDR2, DKK3, EFEMP2, EHD2, EMILIN1, EVC, FBLN2, FBLN5, FKBP10, FLNA, FN1, FRMD6, FSTL1, GAS2L1,
GAS6, GNB1, GPC1, GPSM1, GREM1, GRINA, HDLBP, HEG1, HTRA1, IGFBP4, IGFBP6, ISLR, ITGA11, ITGB5, ITGBL1, JCAD, KIRREL1, LAMA4, LAMB1, LAMB2, LAMC1, LMNA, LOX, LOXL1, LOXL2,
LPAR1, LRP1, LRP10, LRP3, LTBP2, LZTS2, MAP4, MARVELD1, MEGF8, MFGE8, MLLT1, MMP14, MMP2, MPRIP, MRC2, MRGPRF, MTSS2, MXD4, MXRA8, MYH9, MYL9, MYO1C, NACC2, NAGLU, NBL1,
NCS1, NDST1, NFE2L1, NFIX, NIBAN2, NID1, NLGN2, NUCB1, P3H3, PARVA, PCDHGA12, PCDHGB5, PCDHGC3, PCOLCE, PDGFRB, PDLIM7, PHLDB1, PIK3R2, PIP5K1C, PLEKHM2, PLOD1, PLXNA1, PLXNB2, PODN, POFUT2,
PRRX1, PTK7, PTPA, PTPN23, PXDN, QSOX1, RAB11FIP5, RCN3, RECK, RPS6KA2, RUSC2, SBF1, SCAF1, SCARA3, SDF4, SEC61A1, SELENON, SERPINH1, SH3PXD2A, SHC1, SKI, SLC12A4, SLC39A13, SLIT3, SORBS3,
SPARC, SPTAN1, SSC5D, STC2, SYDE1, TAGLN, TAOK2, TBC1D9B, TFE3, THBS2, THY1, TIMP2, TMEM184B, TOM1L2, TPM4, TRAM2, TTYH3, TWIST2, VASN, ZBTB47, ZC3H7B, ZCCHC24, ZDHHC8, ZNF358, ZNF469
